Organism: Homo sapiens
Source: ChEA3 tissue library, osteoblast
Content: genes co-expressed with the factor in samples of this tissue

Co-expressed genes (299):
ZMYND11, MAPK1, MTMR9, KDM1B, MTDH, SLC1A4, KIF1B, HIPK1, ANKRD50, EPRS1, PABIR1, LATS1, ZNF25, CAMSAP2, KLHL42, PAFAH1B1, AKT3, FAM120A, DICER1, ZNF507, COG5, TMX3, RC3H2, USP47, FERMT2,
ZNF532, KMT5B, SCYL2, ZNF146, AMMECR1L, STK17A, ALKBH8, WDR41, TASOR2, SEC24D, DPY19L3, XPOT, AZIN1, KRAS, ZFP69B, SLC37A3, SGPL1, STX2, TMEM117, PRDM2, MFAP3, ZNF30, TNKS2, ZNF41, PLEKHA8,
KLHL9, ADAMTS2, SDC2, KLHL20, ENAH, FHIP2A, CCSER2, ASNS, RP11-835E18.4, RAB6A, BLTP3A, MMGT1, KLHDC10, CEBPG, SLAIN2, ZBTB14, RDX, TMEM168, ARHGEF2, SOS2, MSRB3, YAP1, GSK3B, SPECC1L, UTP14C,
FAR1, ELMOD2, ZMPSTE24, VPS36, RNF216, CTTNBP2NL, METTL4, PSAT1, WDR47, MAP4K5, IDE, KIAA0232, JAK2, SHOC2, ROCK2, DNAH10OS, ARHGAP42, PRKACB, GNB4, LPGAT1, HIVEP1, BACE1, MMP16, VCAN, FCF1P2,
ALDH1L2, DESI2, TFCP2, SOX6, GOLIM4, NAP1L3, GNAQ, C5orf24, PARVA, RNF19A, MAN1A2, ZNF491, GAREM1, ZNF155, ZNF260, BMPR2, SMC6, DACT1, TMEM43, PHF20L1, STAM2, ACVR1, ZHX1, RALGAPB, HYCC1,
TRAM1L1, STAG1, ATRN, RBAK, RAB23, PTPN21, ZNF34, ZNF827, AFAP1, BTBD7, TMEM181, MTMR2, SEPTIN11, FSTL1, CXXC5, PRPS1P2, ANO6, C22orf23, POGK, SLC38A1, CYP2R1, FZD7, CDC42BPA, RHBDD1, SEC24B,
RAD50, PRDM10, EDIL3, PIGM, ZNF569, PDIK1L, MBLAC2, CEP290, IBTK, STK39, VPS26B, PDLIM5, ZNF594, EXOC5, FPGT, TRMT13, INO80, PDZD8, DDI2, USP38, ZNF449, CMTR2, ELMO2, GARS1, ARHGAP35,
OTUD4, ZNF623, SPARC, IREB2, MARS1, ROCK1, TMEM267, AMMECR1, CLOCK, PDPK1, ZNF134, TEAD1, SGMS2, ADSS2, SMARCAD1, ZNF518A, DIP2C, FBXO30, KIF5B, ZNF565, AKAP11, NEMF, NCKAP1, TRAPPC11, SENP6,
RAB11FIP2, DGKI, ZNF398, KIDINS220, PPP2R5E, NARS1, ZNF770, GPCPD1, UGDH, PBRM1, GCC1, LPP, RNF41, MBTPS2, HEATR5A, KLF6, POLR3B, MACO1, TRPA1, COL5A2, ID4, BAG5, PPP1R12A, TNPO3, PTAR1,
MBNL1, PLCB1, WWP1, ARCN1, ABCB10, DNAJC10, FAM220A, KBTBD7, WNK3, RAB3GAP1, SYNJ1, NR2C2, MAP9, ALCAM, CAMSAP1, URI1, KPNA3, JRKL, RP11-113D6.10, AP4E1, ENTPD5, UFL1, FOXJ2, CDH12P2, HCFC2,
IMPACT, ELP1, YY2, BICD2, RIMOC1, UBE3C, FEM1B, DPP8, ZSCAN21, SCAF11, CUL5, FBXO11, ZDHHC21, GUF1, SRPK2, ACTR2, TSTD2, SYNJ2, JAG1, NIPBL, TES, PRKAB2, ARHGAP21, CCNT2, ZKSCAN2,
UGGT2, PRR5L, XYLT1, SSPN, DNAJC3, VN1R83P, ZNF81, PPIP5K2, ARPC5, TRAF5, RSPRY1, TLN1, KCTD15, TMEM268, EFCAB10, TARS1, GPX8, ZNF322, PUM2, GTF2A1, TMTC3, FKBP14, TGFBR1, ATAD1

Transcription factor: ZFP69 (ZFP69 zinc finger protein)
